Organism: Arabidopsis thaliana
Source: Gene Ontology annotations
Aspect: cellular component
Evidence codes: IBA biological aspect of ancestor; IEA electronic annotation

Genes annotated directly (2):
- AT1G19485 (Transducin/WD40 repeat-like superfamily protein): part of, IBA
- AT3G15420: part of, IBA

Genes annotated directly: part of, IEA; IBA (5):
- AT1G59470 (B-block-binding subunit of TFIIIC protein)
- AT1G17450 (B-block binding subunit of TFIIIC)
- AT3G49400 (Transducin/WD40 repeat-like superfamily protein)
- AT5G24450
- AT3G49410

Genes annotated directly: part of, IEA (4):
AT1G59077, AT1G59460, AT1G58766, AT1G59453

GO term: transcription factor TFIIIC complex
A heterotrimeric transcription factor complex that is involved in regulating transcription from RNA polymerase III (Pol III) promoters. TFIIIC contains three conserved subunits that associate with the proximal Pol III promoter element, and additional subunits that associate with sequence elements downstream of the promoter and are more diverged among species. It also functions as a boundary element to partition genome content into distinct domains outside Pol III promoter regions.
Identifier: GO:0000127
Parent terms: is a RNA polymerase III transcription regulator complex
